regulation of cell growth
Aspergillus nidulans FGSC A4, Gene Ontology annotations

Any process that modulates the frequency, rate, extent or direction of cell growth.

Identifier: GO:0001558
Parent terms: is a regulation of growth; is a regulation of cellular component organization
Regulates: regulates cell growth
Child terms with annotated genes: positive regulation of cell growth (1); negative regulation of cell growth (1); regulation of unidimensional cell growth (1); regulation of direction of cell growth (1)
Aspect: biological process
Evidence codes: IEA electronic annotation

Genes annotated directly (1):
- ANIA_01335 (WD40 repeat domain-containing protein): involved in, IEA

Further genes annotated to more specific terms (4):
kin1, ANIA_05797, ANIA_04639, capA
